Organism: Homo sapiens
Source: Harmonizome dataset Pathway Commons Protein-Protein Interactions
Set type: interacting protein
Association: protein-protein associations from low-throughput or high-throughput protein-protein interaction data
Measurement: association by data aggregation

Genes (27):
- CEP126 (centrosomal protein 126)
- CHD3 (chromodomain helicase DNA binding protein 3)
- E2F1 (E2F transcription factor 1)
- HLA-DPA1 (major histocompatibility complex, class II, DP alpha 1)
- HLA-DPB1 (major histocompatibility complex, class II, DP beta 1)
- HLA-DQA1 (major histocompatibility complex, class II, DQ alpha 1)
- HLA-DQA2 (major histocompatibility complex, class II, DQ alpha 2)
- HLA-DQB1 (major histocompatibility complex, class II, DQ beta 1)
- HLA-DQB2 (major histocompatibility complex, class II, DQ beta 2)
- HLA-DRA (major histocompatibility complex, class II, DR alpha)
- HLA-DRB1 (major histocompatibility complex, class II, DR beta 1)
- HLA-DRB3 (major histocompatibility complex, class II, DR beta 3)
- HLA-DRB4 (major histocompatibility complex, class II, DR beta 4)
- HLA-DRB5 (major histocompatibility complex, class II, DR beta 5)
- HNF4A (hepatocyte nuclear factor 4 alpha)
- INPPL1 (inositol polyphosphate phosphatase like 1)
- LRBA (LPS responsive beige-like anchor protein)
- MAP1LC3A (microtubule associated protein 1 light chain 3 alpha)
- MAX (MYC associated transcriptional regulator X)
- MKI67 (marker of proliferation Ki-67)
- MLF2 (myeloid leukemia factor 2)
- MYC (MYC proto-oncogene, bHLH transcription factor)
- RPP30 (ribonuclease P/MRP subunit p30)
- STAM2 (signal transducing adaptor molecule 2)
- TAF1 (TATA-box binding protein associated factor 1)
- UBC (ubiquitin C)
- VIM (vimentin)

Gene set: KIF15
kinesin family member 15.  (NCBI Entrez Gene Database, 56992)
Link: http://www.ncbi.nlm.nih.gov/gene/56992
